microRNA: hsa-miR-1912-5p
Species: Homo sapiens
Database: DIANA-TarBase v9

Targets supported by HITS-CLIP (189):
ADAMTS9 ADGRB2 AHCYL1 AHCYL2 ALDH18A1 ALDH7A1 AMBRA1 ANKRD13A ANKZF1 AP4B1 ARPC5L ASAP3 ATAD5 ATG9A BCLAF1 BICD2 BIRC2 BSN CAB39L CAND1 CBR1 CD163 CD47 CDC40 CHD2
CLINT1 CLIP1 CLSTN1 CLTC CNDP2 CSRNP3 CTNND2 CYB5R1 DBN1 DCAF12L2 DDOST DNAJA1 DPYSL5 DVL2 DYNC1H1 EFR3B ELP2 ENSG00000256646 ENSG00000273398 ENSG00000284820 EP300 ETNK1 ETS2 FBXO22 FOS
GABPB2 GFM2 GGNBP2 GON4L GPD1L GPR75 GRAMD1B HCFC2 HDGFL3 HECW1 HECW2 HNRNPLL HNRNPUL2-BSCL2 HSP90AB1 HUWE1 IGF2R IL6ST IMPG2 ITGB1BP1 KARS1 KCNA4 KCNH1 KCTD2 KIF5C KLHDC10
KYAT1 LARP4B LGALS3 LIN54 LRP1 LRP6 MAML2 MAP3K5 MAPK10 MEGF10 METAP1 MFGE8 MICU3 MINK1 MITF MNT MTARC2 MTHFR NAV1 NCAM1 NDRG1 NEO1 NFX1 NLK NOL4
NOLC1 NOP9 OGFOD1 OSBPL8 PCNX1 PCYOX1 PFKFB2 PHLDB1 PHLPP1 PHLPP2 PIAS3 PIK3C2B PKIA PLEKHA6 PPP1R3F PPP2R5E PRKCI PRRC2A PRRC2B PSMA2 PTPRU PURB QTRT1 RAB10 RAB11FIP4
RBBP5 RDH11 RERE RETREG1 RHOBTB2 RIMS3 RLIM RNF121 RNF168 RNF169 ROCK2 RSBN1 SCAPER SCN1A SCN2A SCYL2 SEC61A1 SETD2 SF3B3 SHANK3 SLC40A1 SMARCA5 SMIM14 SORBS2 SPECC1L
SPOPL SPTAN1 SRSF11 SSBP2 STAB1 STK38 STON2 STRAP STXBP5 SUGP2 SYNPO SYNRG SYT16 TBP TECTB TET2 TF THRA TMEM132B TOMM34 TREM2 TRIP11 TRNT1 TSC1 TTBK2
TXNL1 UBR4 UNC13C USP32 USP54 USP9X VPS13D VSIG10L VWC2L WAC YOD1 ZDHHC18 ZMPSTE24 ZNF609
